Factor: ZBED5 (zinc finger BED-type containing 5)
Species: Homo sapiens
Database: ChIP-Atlas target genes
Method: ChIP-seq peaks within 1 kb of the transcription start site, averaged over public experiments; at most 1,000 genes are listed

Genes ranked by mean peak score (1000):
NPAS4, SMAGP, IQSEC3, XKR7, TTC39B, FUT6, MTRNR2L2, ZDHHC6, VTI1A, ASXL1, TIPE1, ALG1, PARK7, PPP4R2, HTR5A, MTRNR2L8, LHFPL5, DNAJC28, CELSR3, RITA1, GLRA1, DDX54, ZNF425, ZNF398, EPHA10,
TARS1, L1CAM, CPLX2, RAB37, PGS1, HEXB, SCRT1, SNRPC, GPR152, PYGB, DNAJB14, RETSAT, SLC25A6, MAPK8IP2, PLCH1, MTHFD2L, TTC12, TBX6, SST, NBEAL1, TTC22, LMBR1, DCP1B, SNAP25, CYB5R4,
CHGB, UBE2V1, WNT10A, C16orf86, DPH6, SLC47A1, BARHL1, NAPA, CCDC107, ARF5, CHAMP1, ATF1, SLC16A3, BCAR3, SGK3, HSD17B11, UNC80, PIGX, CEP19, SNAP29, PI4KA, STX4, SEC24B, DENND2B, RANBP3,
CLOCK, NR4A1, TMEM272, OGDHL, PPARG, HPCA, CTNNAL1, MRPL58, GABBR1, STMN3, ALG14, SLC39A3, GRM1, TTI1, RPRD1B, NPPB, KIF27, CHD6, DNAJC6, APOF, PTPRN, CDH24, PNPLA2, KCNK12, SVOP,
LUZP1, SVBP, ERMAP, PCNA, MED23, DNER, PPP5C, CCDC92B, MMP24, AKR1B1, STX16, GCFC2, INTS12, GSTCD, MRPL39, KCNC1, SLC7A6OS, PRMT7, ST7, MPC1, SPIDR, JADE1, UBE2D3, METTL5, KLF11,
HAUS4, TMEM242, LEMD3, RPL39, SCGN, TACO1, TRIM37, VGF, HS3ST2, TMEM14C, KCNH6, STMP1, PSEN1, HSD17B12, GPN1, CCDC121, SRRM3, CPNE9, ACOX3, H4C12, SLC12A5, LLGL2, PTPRS, PRMT5, APOC2,
USP40, RBM28, MFF, HES3, CTNNB1, POLR1D, MRPL44, LNX2, NCEH1, PIK3R3, NOC3L, SEZ6, NTSR2, WDR36, ANKRD36C, FAM227B, DTWD1, ZNF583, TUT1, PGBD5, IL10RB, COPS7B, COQ10A, OPRM1, TMEM117,
RAD54L2, DAG1, DRC4, DNAJC11, DBNDD1, ROCK2, MAGOH, ERN1, GJA10, KDM3A, NT5DC1, MED17, PDE1C, CUL7, ANK1, NME1-NME2, NME1, RIF1, PLEKHM3, TRIM44, DHRS7, MARCHF4, HDAC2, CCNC, IKZF3,
VWC2L, LRRC59, NDUFAF5, ESF1, DPY19L4, EIF2D, HEBP2, HEATR5A, GTF3C3, NSFL1C, EIF3C, CDK5RAP1, RFC1, SRSF2, SNX5, MGME1, MFSD11, ODC1, CDC16, NAA20, PRDX1, GTF2H2C, PET117, KAT14, KATNA1,
GTF2H2C_2, DSTYK, DDX1, NXPE3, NCOA3, MNAT1, KIAA1958, CPPED1, HSDL2-AS1, NXF1, DCAF10, ANKRD36, NDUFAB1, HDAC4, NUP54, SREBF2, PSMD3, TIGD1, MIDN, EIF4E2, FUS, DUS1L, OSBPL9, CDIP1, SLC38A2,
STX18, KRR1, LACC1, CCDC122, ANAPC10, ABCE1, TEFM, ITPRID2, CDHR2, NPC2, MRPL40, ISCA2, HIRA, EIF1AD, BANF1, NMI, GID8, DIDO1, BCL7C, SCAMP5, TRIP4, KANSL3, EFHD2, ACSL3, IFT54,
H1-4, WTAP, SOD2, RDH14, PHF3, WASHC2C, GTF2H2, BICDL1, PTDSS1, MTERF3, CALM2, SHC1, HMGA1, CKS1B, SLC25A21, DHDDS, STEAP1, UBAP2, SAR1B, LNPEP, IPO4, GRM2, PDE4C, TM9SF1, AFDN,
POLR3E, RPL36AL, MGAT2, TRMT61B, ASNSD1, ASDURF, ENPP3, NRP2, MTF2, TSEN54, CASKIN2, SMARCD2, GRIA2, FRA10AC1, EPM2A, PTCD3, POLR1A, HRH3, C18orf21, UROS, RESF1, BCCIP, SRSF6, SCFD1, H4C3,
DDX19A, TOP3B, SNRPB2, ATF2, ZSCAN12, SRSF7, CCDC88A, PNN, NPRL3, LAMP1, RPS6, APPBP2, RPL6, PSPH, CCT6A, ARL6IP1, THADA, SUMF1, SLC38A1, NDUFA12, PALB2, DTD2, DCTN5, SCRT2, IDI1,
NOL8, CHGA, CENPP, RWDD1, METTL9, C17orf75, THAP1, ABCC6, TMEM106B, HRAS, H4C11, ZNF84, DMAP1, TVP23B, LDHA, H4C15, H4C14, TOMM5, PPIP5K2, POLE4, GIN1, C10orf88, PYURF, PIGY, HERC3,
H3-3B, TPCN2, DUS4L-BCAP29, DUS4L, COG5, C14orf119, ACIN1, USP14, PMS2, NBPF1, MRPS31, AIMP2, ABCF1, HECTD1, EIF3B, CACNG6, TOP1, LTV1, CKLF-CMTM1, CKLF, DENND11, RUVBL1, RPL37, EEFSEC, RABGGTA,
PEX3, GTF3C4, DDX31, ATP5F1E, ADAT2, SEC23A, PRKDC, MCM4, TMA16, RTTN, RNASEH1, LUC7L, LINGO3, DRAP1, DNAJC10, C11orf68, PIGF, CRIPT, CDKN2AIP, MAPK9, KIF16B, CHRNB2, NCOA5, CHRM4, CDK5RAP3,
AATF, NRL, MRPL21, IGHMBP2, TUBGCP3, STK25, MBIP, COG7, LCLAT1, NUBP1, PTP4A2, PCID2, GDAP1, CUL4A, UTP11, TPH2, TMEM179, SEZ6L2, ASPHD1, NDUFS3, KBTBD4, TOB1, TMEM230, TINF2, NOL7,
SAMTOR, ZNFX1, NUF2, THNSL1, BBS2, ZSCAN26, PANK2, HEATR5B, GPATCH11, DIABLO, ATXN1L, MARCHF7, UNC13A, KCNH4, SECISBP2L, RPL37A, PREPL, NOP14, HEMK2, GRK4, CFDP1, CAMKMT, ANKRD40, DNAH14, USP10,
GINS3, CUL5, COQ8A, SLC35F5, NFKBIZ, CRH, CCDC66, NSRP1, MIPOL1, ZFPL1, RAD50, POLR1B, GOT2, CDCA5, TMEM101, SLBP, SF3B6, FAM228B, SLC35A3, CALM1, RPS7, KTI12, CMTR2, ZC3H6, PGRMC2,
GOPC, DUS2, DDX28, ZKSCAN2, WDR74, TMEM186, DYNLT2, PMM2, ERMARD, DIS3L2, POLDIP3, H1-2, RBM45, S100A8, FANCI, AFG3L2, ZNF232, TRMO, PCBP2, MRPS22, MRPS35, SETD4, PHF20, TSPAN10, TRAPPC9,
NPLOC4, ACAD9, XRN2, NAGK, KAT5, CYP20A1, NABP1, CFL2, C2orf69, CEP295, AGPS, STAT3, TAB1, TMX4, NRSN1, GNPDA2, ANKAR, UGGT1, TMPRSS3, GPR158, CLVS1, RAP2B, CUL9, VRK2, TTC4,
PPP1R12C, MITD1, EVI5, AURKAIP1, AKAP10, TMEM181, SRSF1, DHRS4L2, ZNF786, MIS18BP1, ANKRD46, RBM18, NUP153, MRRF, LRCH3, ZSCAN30, NSG2, PUM2, PKN2, LDAH, GPR6, PCIF1, PTPN11, C7orf57, ATIC,
ZCCHC7, SSR3, FANCL, TCAIM, ERCC6L2, CUX1, CPNE4, UFL1, RNF130, MET, CCDC57, BRMS1L, ZNF23, HSPE1-MOB4, HSPE1, HSPD1, GARS1, AARS2, SIRT4, NBN, KPNB1, SPATA6, SLC44A1, RBL1, ENOSF1,
ATR, WDR11, SNRPB, PPM1G, ATP6V1B2, RANBP2, CERS6, ZNF337, L3HYPDH, JKAMP, GADD45A, DARS1, COPS8, ACYP2, SCAND3, TOX4, RAB2B, TSLIG3B, ABCA3, ZNF346, PLAG1, NKIRAS2, DNAJC7, CHCHD7, AFG1L,
H4C4, GEMIN7, FAM53C, DHRS4, CDC25C, UQCC6, FARSB, USPL1, SLC25A13, RNF227, NUP214, NSA2, NDUFAF1, HMGB1, GFM2, TATDN3, NSL1, NOTCH2NLC, NOB1, MAP2K2, CRNKL1, CFAP61, BMPR2, AKAIN1, AAR2,
PSMD7, FOXJ3, PAQR7, MRPL19, TRMU, SPATC1L, EIF2S2, RPTOR, NUDCD2, HMMR, CBX4, MAT2A, COPS7A, TRMT6, TMX3, SPRYD4, RRP15, MCM8, GOSR2, CCDC102B, IFT56, PBLD, NR1H3, HNRNPH3, CWC25,
C15orf40, AGK, ADAM22, ACP2, ZNF843, UGDH, GTF3C5, SYNJ2BP-COX16, SYNJ2BP, RUNDC3A, RSPH3, ORC2, C15orf61, TRAF6, RBKS, RAG1, BPTF, BABAM2, CDC27, AKAP9, AGGF1, XKR4, PSMF1, MAP3K2, RTN2,
RNF146, GOLIM4, FASN, USP53, SLC25A51, NHEJ1, DPY19L3, SUGCT, SPOP, SLC25A36, SCAND1, PDXDC1, MPLKIP, FAM161B, COQ6, NPDC1, NUCLEOLIN, SNX6, NHLRC1, CENPC, BMS1, VAMP1, PMS1, ORMDL1, NGDN,
NFE2L2, KCNB1, HBS1L, CISD1, SLC35B3, SDHAF4, PPP1CB, PNPT1, MRS2, FBXW8, VTA1, TTC23L, RPLP1, NMBR, NFAT5, NAE1, ZFYVE27, TRDMT1, THOC3, HUS1, HNRNPD, TM9SF4, SLX4IP, MRPS5, MORN2,
EIF2B3, EDC4, DHX57, TRIM67, SYNJ1, FITM2, HAPSTR1, BRAT1, ACTL6B, DSTN, BFSP1, AP3B2, NEUROD4, CDCA7, WASHC4, SAYSD1, RPLP0, RAF1, PSME3, MRPL3, SMG1, PLCB1, OPA1, RTEL1, ROMO1,
NOTCH2NLA, NFS1, ELOC, ABT1, TRIAP1, TOMM34, NMS, MXD1, MRPS10, GLS2, EIF4A3, UNC50, MOSMO, MMADHC, COA5, PSMD6, NIPSNAP3A, MFAP3, FAM114A2, EBPL, COA3, CNTD1, TAMM41, PPP1R3C, HEXIM2,
FRG1, SPAG4, NDUFB1, IQCH, FANCC, EEA1, CPSF2, AAGAB, ZNF286A, TMEM14A, NME6, FAM163B, CDKN2C, ZNF644, WDR27, RFXANK, PFN2, GPR78, C6orf120, BORCS8, ACSL6, TRA2B, PSMA6, CHEK1, CETN3,
CCZ1B, ANKHD1-EIF4EBP3, ANKHD1, USP45, OR1E2, MYLIP, MRPS7, GGA3, E2F6, CTXN2, CALB1, SUPT7L, SLC4A1AP, NR1D1, NDUFS7, MRTFB, DRD2, CCNG1, ARRB2, E2F3, DCP1A, WASHC2A, TM2D1, LOC112694756, AP3S2,
GATAD1, POR, POLR1H, PDHB, EIF3H, CCNL1, ANKRD39, AIG1, XYLB, TAF1D, POLR1F, MRPL10, LRRC46, FN1, EFR3A, COBLL1, MISO1, BKGD, TASOR, RALGAPA1, EEF1AKMT2, EBAG9, BAK1, ACSS2, UBE2Q1,
PGAP2, LZTR1, LYZ, IKZF5, COMMD1, AIP, ACADSB, VPS52, UBXN1, SRP54, RPS18, RMND5A, KCNJ11, GEMIN2, DIPK1A, C5orf63, ZNF319, VPS16, USB1, TSFM, TMEM267, PCED1A, DHCR24, ANKRD52, TTC32,
MON2, ID2, CAAP1, ZC3H7A, TRPM3, ERLEC1, EIF4A2, COQ9, CIAPIN1, BGN, ASB3, AP3S1, TMEM167B, MGAT1, IMMP2L, URGCP, UBE2D4, RPL31, PSMD14, ACTR3, SPSB1, INPP1, GATAD2A, FOXQ1, NDUFA10,
FAAH, DYNLRB2, ZNF391, PRKRA, PJVK, NDUFS4, HNRNPA1L2, ZNF473, XKR9, VRK3, SMG8, LMCD1, LACTB2, CZIB, AHI1, ABCA5, TNFRSF21, TCFL5, PTRHD1, MOCS3, MAGOHB, GOSR1, DPM1, CRLS1, CENPO,
WSB1, TIMM17A, DR1, DCPS, TANK, SAXO1, RRAGA, POMZP3, PLOD2, DPP3, COX16, COMMD2, ZBTB40, UBOX5, TOMM20, SNAP47, SMPD3, SEH1L, PIKFYVE, PAFAH2, JMJD4, INTS6, FASTKD5, ZNF292, ZNF133,
ZC3HC1, SRP19, RPP21, RNF32, POLR3F, PAIP2, H2BC17, H2AC17, DZANK1, C9orf85, ABHD17B, ZNF774, ZFP64, VPS72, TSC1, TRPC4AP, RPL35, OAT, MARCHF11, GFI1B, E2F1, DNAJA2, ARPC5L, TOLLIP, RPS27
